Organism: Homo sapiens
Source: TFLink, small-scale evidence

Targets (11):
- SPRR2A (small proline rich protein 2A): chromatin immunoprecipitation assay, inferred by curator [ReMap, TRRUST]; PMID 10773884, 29087512, 29126285
- PTGS2 (prostaglandin-endoperoxide synthase 2): chromatin immunoprecipitation assay, inferred by curator [GTRD, ReMap, TRRUST]; PMID 27924024, 29087512, 29126285, 15794755
- POU5F1 (POU class 5 homeobox 1): inferred by curator [ORegAnno]; PMID 24971534, 26578589
- CLDN7 (claudin 7): chromatin immunoprecipitation assay, inferred by curator [GTRD, ReMap, TRRUST]; PMID 29087512, 29126285, 27924024, 17060315
- TIMP3 (TIMP metallopeptidase inhibitor 3): chromatin immunoprecipitation assay, inferred by curator [GTRD, TRRUST]; PMID 12407165, 29087512, 27924024
- SPRR3 (small proline rich protein 3): chromatin immunoprecipitation assay, inferred by curator [GTRD, ReMap, TRRUST]; PMID 27924024, 29087512, 29126285, 9889002
- KRT4 (keratin 4): chromatin immunoprecipitation assay, inferred by curator [GTRD, ReMap, TRRUST]; PMID 10773884, 29087512, 29126285, 27924024
- MMP9 (matrix metallopeptidase 9): inferred by curator [TRRUST]; PMID 18302674, 29087512
- NOTCH3 (notch receptor 3): inferred by curator [IntAct_via_DoRothEA]; PMID 26977885, 24234451
- SPRR1A (small proline rich protein 1A): chromatin immunoprecipitation assay, inferred by curator [ReMap, TRRUST]; PMID 9733767, 29087512, 29126285
- SPRR1B (small proline rich protein 1B): chromatin immunoprecipitation assay, inferred by curator [GTRD, ReMap, TRRUST]; PMID 12682075, 29087512, 29126285, 27924024

Transcription factor: ELF3 (E74 like ETS transcription factor 3)
